BAG4 (Homo sapiens): relations recorded in MSigDB transcription factor motif sets

BAG4 has its expression controlled by ETS1; GABPA; GABPB2; NRF1; SP1.